negative regulation of blood vessel endothelial cell differentiation (GO:0110059)
Mus musculus, miEAA, GO Annotations mature

microRNAs (2):
- mmu-miR-21a-5p
- mmu-miR-10a-3p
